3-oxo-5-beta-steroid 4-dehydrogenase activity
Mus musculus, Gene Ontology annotations

Catalysis of the reaction: a 3-oxo-5-beta-steroid + acceptor = a 3-oxo-D4-steroid + reduced acceptor.

Identifier: GO:0047568
Parent terms: is a steroid dehydrogenase activity, acting on the CH-CH group of donors
Aspect: molecular function
Evidence codes: ISO sequence orthology

Genes annotated directly (1):
- Akr1d1 (aldo-keto reductase family 1, member D1): enables, ISO
